Impetigo
Homo sapiens, Harmonizome dataset DisGeNET Gene-Disease Associations

A pyoderma consisting of three forms of skin lesions having either a thick, adherent, recurrent, dirty yellow crust with an erythematous margin (common or superficial impetigo) or lessions which are superficial, thin-walled, and bullous as found in bullous impetigo. The lesions in bullous (staphylococcal) impetigo, which are always caused by S aureus, are superficial, thin-walled, and bullous. (Human Disease Ontology, DOID_8504)

Link: https://www.disgenet.org/browser/0/1/0/C0021099
Set type: disease
Association: gene-disease associations curated from genetic association studies
Measurement: genetic association by data aggregation from genome-wide association and other genetic association studies

Genes (9):
EDNRA DSG1 PAGR1 GALNS SLC9A6 PLG EDNRB GAST SUMF2
